Compound: cytarabine
Species: Homo sapiens
Database: DSigDB
Evidence: approved drug, PubChem bioassay activity

Targets (17):
- AR (androgen receptor): Ratio Potency (uM) 7.76062 uM
- BARD1 (BRCA1 associated RING domain 1)
- BRCA1 (BRCA1 DNA repair associated)
- CYP1A2 (cytochrome P450 family 1 subfamily A member 2)
- CYP2C19 (cytochrome P450 family 2 subfamily C member 19)
- CYP2C9 (cytochrome P450 family 2 subfamily C member 9)
- CYP2D6 (cytochrome P450 family 2 subfamily D member 6 (gene/pseudogene))
- CYP3A4 (cytochrome P450 family 3 subfamily A member 4)
- JAK2 (Janus kinase 2)
- MDM2 (MDM2 proto-oncogene)
- MDM4 (MDM4 regulator of p53)
- NCOA3 (nuclear receptor coactivator 3): IC50 7.533 uM
- POLA1 (DNA polymerase alpha 1, catalytic subunit)
- POLD1 (DNA polymerase delta 1, catalytic subunit)
- POLE (DNA polymerase epsilon, catalytic subunit)
- TDP1 (tyrosyl-DNA phosphodiesterase 1): Potency 0.0366 uM; Potency 0.0411 uM; Potency 0.0944 uM; Potency 0.1189 uM
- TP53 (tumor protein p53): Potency 0.1536 uM; Ratio Potency (uM) 0.318365 uM; Potency 0.4216 uM; Ratio Potency (uM) 0.794208 uM
